GO term: zinc efflux transmembrane transporter activity
Species: Homo sapiens
Database: Gene Ontology annotations
Description: Enables the transfer of a zinc ion or zinc ions from the inside of the cell to the outside of the cell across a membrane.
Identifier: GO:0022883
Synonyms: zinc efflux permease activity
Parent terms: is a zinc ion transmembrane transporter activity; is a monoatomic cation efflux transmembrane transporter activity
Aspect: molecular function
Evidence codes: IDA direct assay

Genes annotated directly (2):
- SLC30A5 (solute carrier family 30 member 5): enables, IDA PMID:17355957
- SLC39A9 (solute carrier family 39 member 9): enables, IDA PMID:19420709
